ULK2 (unc-51 like autophagy activating kinase 2)
Homo sapiens, KEA3, Cheng.PPI library

Content: binding partners compiled by Cheng and colleagues

Interacting proteins (16):
- MAP1LC3B (microtubule associated protein 1 light chain 3 beta)
- ZNF32 (zinc finger protein 32)
- NASP (nuclear autoantigenic sperm protein)
- SYNGAP1 (synaptic Ras GTPase activating protein 1)
- GABARAP (GABA type A receptor-associated protein)
- GABARAPL1 (GABA type A receptor associated protein like 1)
- GABARAPL2 (GABA type A receptor associated protein like 2)
- IRF1 (interferon regulatory factor 1)
- EEF1B2 (eukaryotic translation elongation factor 1 beta 2)
- RB1CC1 (RB1 inducible coiled-coil 1)
- LNX1 (ligand of numb-protein X 1)
- POLA2 (DNA polymerase alpha 2, accessory subunit)
- SETDB1 (SET domain bifurcated histone lysine methyltransferase 1)
- HDAC1 (histone deacetylase 1)
- DIXDC1 (DIX domain containing 1)
- LUC7L2 (LUC7 like 2, pre-mRNA splicing factor)
